Organism: Homo sapiens
Source: DSigDB
Evidence: text mining of abstracts

Genes named with it (1):
- PALLD (palladin, cytoskeletal associated protein): PMID 21907279, 21380749, 21061982, 22153286, 20661942

Compound: COUMAPHOS
